# positive regulation of microtubule polymerization

Organism: Rattus norvegicus
Source: Gene Ontology annotations
Aspect: biological process
Evidence codes: IBA biological aspect of ancestor; IDA direct assay; IEA electronic annotation; IMP mutant phenotype; ISO sequence orthology; ISS sequence or structural similarity

Any process that activates or increases the frequency, rate or extent of microtubule polymerization.

Genes annotated directly (14):
- Mapt (microtubule-associated protein tau): involved in, ISS; ISO
- Arl2 (ARF like GTPase 2): involved in, ISS; ISO
- Rps3l1 (ribosomal protein S3 like 1): involved in, IEA
- Map1b (microtubule-associated protein 1B): involved in, IDA PMID:11896150
- Slain1 (SLAIN motif family, member 1): involved in, IBA
- Cav3 (caveolin 3): involved in, IMP PMID:16480946
- Gda (guanine deaminase): involved in, IDA PMID:14730308
- Cdkn1b (cyclin-dependent kinase inhibitor 1B): acts upstream of or within, ISO
- Mapk8 (mitogen-activated protein kinase 8): involved in, IMP PMID:16618812
- Dctn1 (dynactin subunit 1): involved in, ISS; ISO
- Clip1 (CAP-GLY domain containing linker protein 1): involved in, IBA; ISO
- Cav1 (caveolin 1): involved in, IMP PMID:16480946
- Apc (APC regulator of WNT signaling pathway): acts upstream of or within, ISO
- Ankrd53 (ankyrin repeat domain 53): involved in, IBA; ISO

Genes annotated directly: involved in, ISO (8):
- Akap9 (A-kinase anchoring protein 9)
- Drg1 (developmentally regulated GTP binding protein 1)
- Mapre1 (microtubule-associated protein, RP/EB family, member 1)
- Ocln (occludin)
- Psrc1 (proline and serine rich coiled-coil 1)
- Rps3 (ribosomal protein S3)
- Slain2 (SLAIN motif family, member 2)
- Togaram1 (TOG array regulator of axonemal microtubules 1)

Genes annotated directly: involved in, IEA; ISO (5):
Fes Nav3 Cdk5rap2 Ska1 Numa1

Further genes annotated to more specific terms (7):
- Ckap5 (cytoskeleton associated protein 5)
- Git1 (GIT ArfGAP 1)
- Hspa1a (heat shock protein family A (Hsp70) member 1A)
- Hspa1b (heat shock protein family A (Hsp70) member 1B)
- Mecp2 (methyl CpG binding protein 2)
- Pak1 (p21 (RAC1) activated kinase 1)
- Pde4dip (phosphodiesterase 4D interacting protein)

Identifier: GO:0031116
Synonyms: up regulation of microtubule polymerization; up-regulation of microtubule polymerization; upregulation of microtubule polymerization
Parent terms: is a positive regulation of microtubule polymerization or depolymerization; is a regulation of microtubule polymerization; is a positive regulation of protein polymerization; is a positive regulation of supramolecular fiber organization
Regulates: positively regulates microtubule polymerization
Child terms with annotated genes: positive regulation of microtubule nucleation (8)
